# Regression

Organism: Homo sapiens
Source: PanelApp Australia gene panels (green: diagnostic grade; amber: borderline; red: low evidence)

This panel was developed and is maintained by VCGS.

Genes on the panel (441):
- AAAS: green, (biallelic; Achalasia-addisonianism-alacrimia syndrome, MIM#231550)
- AARS2: green, (biallelic; Leukoencephalopathy, progressive, with ovarian failure MIM#615889) PMID:30706699 PMID:27839525
- ABCB7: red, (x-linked; Anaemia, sideroblastic, with ataxia, MIM# 301310) PMID:10196363 PMID:11050011
- ABCD1: green, (x-linked; adrenoleukodystrophy (MONDO:0018544)) PMID:15811009 PMID:8651290
- ABHD12: green, (unknown)
- ACER3 (alkaline ceramidase 3): green, (biallelic; Leukodystrophy, progressive, early childhood-onset, MIM:617762) PMID:32816236 PMID:26792856
- ACO2: green, (biallelic; Infantile cerebellar-retinal degeneration, MIM#614559) PMID:22405087 PMID:25351951
- ACOX1: green, (monoallelic; Mitchell syndrome, MIM# 618960) PMID:32169171 PMID:35715200
- ADAR: green, (unknown)
- ADPRS: green, (biallelic; Neurodegeneration, childhood-onset, stress-induced, with variable ataxia and seizures, MIM#	618170) PMID:30100084 PMID:30401461
- AFG3L2: green, (unknown)
- AGTPBP1: green, (biallelic; Neurodegeneration, childhood-onset, with cerebellar atrophy, MONDO:0032650)
- AHI1 (Abelson helper integration site 1): green, (unknown)
- AIMP1: green, (biallelic; Leukodystrophy, hypomyelinating, 3, MIM# 260600) PMID:21092922 PMID:24958424
- ALDH5A1: green, (unknown)
- ALG14: green, (biallelic; Myopathy, epilepsy, and progressive cerebral atrophy, MIM# 619036)
- ALG6: red, (biallelic; Congenital disorder of glycosylation, type Ic (MIM#603147)) PMID:10914684 PMID:27498540
- AMACR (alpha-methylacyl-CoA racemase): green, (unknown)
- ANO10: green, (unknown)
- ANO3: red, (monoallelic; Dystonia 24, 615034; familial form of cranio-cervical dystonia)
- APTX: green, (unknown)
- ARG1: green, (biallelic; Argininaemia MIM#207800)
- ARL13B: red, (unknown; Joubert syndrome 8, MIM# 612291)
- ARSA: green, (biallelic; Metachromatic leukodystrophy, MIM# 250100)
- ASL: green, (unknown)
- ASPA: green, (unknown)
- ASS1: green, (unknown)
- ATAD1: green, (unknown)
- ATCAY: red, (biallelic; Ataxia, cerebellar, Cayman type, MIM# 601238; MONDO:0011025) PMID:29449188 PMID:23226316
- ATG2A: red, (biallelic; complex neurodevelopmental disorder, ATG2A-related - MONDO:0100038) PMID:40631414
- ATM: green, (unknown)
- ATN1: green, (unknown)
- ATP1A3: green, (monoallelic; ATP1A3-associated neurological disorder, MONDO:0700002)
- ATP2B3: green, (x-linked; Spinocerebellar ataxia, X-linked 1, MIM#302500) PMID:22912398 PMID:27653636
- ATP7A: green, (x-linked; Menkes disease MIM#309400)
- ATP7B (ATPase copper transporting beta): green, (unknown)
- ATP8A2: green, (unknown)
- ATPAF2: red, (unknown)
- BCKDHA: green, (unknown)
- BCKDHB: green, (unknown)
- BCS1L: green, (unknown)
- BOLA3: red, (biallelic; Multiple mitochondrial dysfunctions syndrome 2 with hyperglycinemia (MMDS2, OMIM #614299)) PMID:24334290 PMID:29654549
- BORCS5 (BLOC-1 related complex subunit 5): green, (biallelic; Neurodegeneration, infantile-onset, with optic atrophy and structural brain abnormalities 2, MIM# 621704) PMID:40385417 PMID:42012897
- BORCS8: green, (biallelic; Neurodegeneration, infantile-onset, with optic atrophy and brain abnormalities, MIM# 620987) PMID:38128568
- BSCL2: green, (biallelic; Encephalopathy, progressive, with or without lipodystrophy	615924) PMID:23564749 PMID:27452399
- BTD: green, (unknown)
- C19orf12: green, (unknown)
- CA8: green, (biallelic; Cerebellar ataxia and mental retardation with or without quadrupedal locomotion 3, MIM#613227) PMID:21937992 PMID:19461874
- CACNA1A: green, (unknown)
- CACNA1E: green, (monoallelic; Epileptic encephalopathy, early infantile, 69 618285)
- CACNB4: amber, (monoallelic; Episodic ataxia, type 5, MIM#613855) PMID:10762541 PMID:9628818
- CAD: green, (biallelic; Epileptic encephalopathy, early infantile, 50, MIM#	616457) PMID:28007989 PMID:25678555
- CAMTA1: red, (monoallelic; Cerebellar ataxia, nonprogressive, with mental retardation (614756 AD)) PMID:32157189 PMID:22693284
- CAPRIN1: amber, (monoallelic; Neurodegeneration, childhood-onset, with cerebellar ataxia and cognitive decline, MIM# 620636) PMID:36136249
- CASK (calcium/calmodulin dependent serine protein kinase): green, (unknown)
- CBS: green, (unknown)
- CC2D2A: red, (biallelic; COACH syndrome 2, MIM# 619111; Joubert syndrome 9, 612285)
- CCDC88C (coiled-coil and HOOK domain protein 88C): amber, (monoallelic; Spinocerebellar ataxia 40, MIM#616053) PMID:25062847 PMID:30398676
- CEP290 (centrosomal protein 290): red, (biallelic; Bardet-Biedl syndrome 14, MIM# 615991; Joubert syndrome 5 610188) PMID:18327255 PMID:20690115
- CEP41: green, (unknown)
- CHMP1A: red, (biallelic; Pontocerebellar hypoplasia, type 8, MIM# 614961) PMID:23023333
- CHMP3 (charged multivesicular body protein 3): amber, (biallelic; Hereditary spastic paraplegia (MONDO:0019064), CHMP3-related)
- CIAO1 (cytosolic iron-sulfur assembly component 1): green, (biallelic; Multiple mitochondrial dysfunctions syndrome 10, MIM#620960) PMID:38411040 PMID:38196629
- CISD2: green, (unknown)
- CIZ1 (CDKN1A interacting zinc finger protein 1): red, (monoallelic; Dystonia 23 MIM#614860)
- CLCN2: green, (unknown)
- CLCN6 (Cl-/H+ antiporter 6): green, (monoallelic; Neurodegeneration with brain iron accumulation 5, MIM#	300894) PMID:33217309
- CLN3: green, (unknown)
- CLN5: green, (unknown)
- CLN6: green, (unknown)
- CLN8: green, (unknown)
- CNP: green, (biallelic; Leukodystrophy, hypomyelinating, 20, MIM# 619071) PMID:32128616 PMID:12590258
- COA5: red, (biallelic; Cardioencephalomyopathy, fatal infantile, due to cytochrome c oxidase deficiency 3, MIM# 616500) PMID:21457908
- COA8: green, (biallelic; Mitochondrial complex IV deficiency, nuclear type 17, MIM#619061) PMID:25175347
- COASY: green, (unknown)
- COL4A1: green, (unknown)
- COQ2: green, (unknown)
- COQ4: green, (unknown)
- COQ6 (coenzyme Q6, monooxygenase): green, (unknown)
- COQ8A (coenzyme Q8A): green, (unknown)
- COQ9: green, (unknown)
- COX10: green, (biallelic; Mitochondrial complex IV deficiency, nuclear type 3, MIM# 619046) PMID:10767350 PMID:12928484
- COX14: amber, (biallelic; Mitochondrial complex IV deficiency, nuclear type 10, MIM#619053) PMID:22243966
- COX15: green, (biallelic; Mitochondrial complex IV deficiency, nuclear type 6, MIM# 615119) PMID:33746038 PMID:32232962
- COX20: green, (unknown)
- COX4I1: green, (biallelic; Mitochondrial complex IV deficiency, nuclear type 16, MIM#619060) PMID:28766551 PMID:22592081
- COX6B1: amber, (biallelic; Mitochondrial complex IV deficiency, nuclear type 7, MIM# 619051) PMID:18499082 PMID:24781756
- COXFA4: red, (biallelic; Mitochondrial complex IV deficiency, nuclear type 21, MIM#619065; Leigh syndrome) PMID:30361421 PMID:28988874
- CP: green, (biallelic; Aceruloplasminaemia, MIM#604290)
- CPLANE1: red, (biallelic; Joubert syndrome 17, MIM# 614615; MONDO:0013824)
- CPS1: green, (unknown)
- CRAT: amber, (biallelic; Neurodegeneration with brain iron accumulation 8, MIM#	617917; Leigh syndrome) PMID:29395073 PMID:31448845
- CSF1R: green, (biallelic; Brain abnormalities, neurodegeneration, and dysosteosclerosis, MIM# 618476; BANDDOS) PMID:30982609 PMID:33749994
- CSPP1: red, (biallelic; Joubert syndrome 21, MIM# 615636; MONDO:0014288) PMID:24360808 PMID:24360803
- CST3: red, (unknown)
- CSTB (cystatin B): green, (biallelic; Epilepsy, progressive myoclonic 1A (Unverricht and Lundborg), MIM# 254800) PMID:9012407 PMID:9054946
- CTC1: green, (biallelic; Cerebroretinal microangiopathy with calcifications and cysts, MIM# 612199)
- CTDP1: green, (unknown)
- CTSA: green, (unknown)
- CTSD (cathepsin D): green, (unknown)
- CTSF: green, (unknown)
- CUL4B: green, (unknown)
- CYP27A1: green, (unknown)
- D2HGDH: green, (unknown)
- DARS2: green, (unknown)
- DBT: green, (biallelic; Maple syrup urine disease, type II (MIM#248600))
- DCAF17: green, (unknown)
- DDB2 (damage specific DNA binding protein 2): green, (unknown)
- DDC: green, (unknown)
- DKC1: green, (unknown)
- DLAT: green, (unknown)
- DLD: green, (unknown)
- DNAJC19 (DnaJ heat shock protein family (Hsp40) member C19): green, (unknown)
- DNAJC5: green, (unknown)
- DNMT1 (DNA methyltransferase 1): green, (unknown)
- DRD2: red, (monoallelic; Combined dystonia, MONDO:0020065, DRD2-related) PMID:33200438
- DTYMK: green, (biallelic; Neurodegeneration, childhood-onset, with progressive microcephaly (MIM# 619847)) PMID:34918187 PMID:31271740
- EEF2: red, (monoallelic; Spinocerebellar ataxia 26) PMID:15732118 PMID:23001565
- EEFSEC: green, (biallelic; Neurodevelopmental disorder with progressive spasticity and brain abnormalities, MIM#621102) PMID:39753114
- EIF2AK2: green, (monoallelic; Intellectual disability; white matter abnormalities) PMID:32197074
- EIF2B1: green, (unknown)
- EIF2B2: green, (unknown)
- EIF2B3: green, (unknown)
- EIF2B4: green, (unknown)
- EIF2B5: green, (unknown)
- ELOVL4: green, (unknown)
- ELOVL5: green, (unknown)
- EPM2A (EPM2A glucan phosphatase, laforin): green, (unknown)
- EPRS1: green, (biallelic; Leukodystrophy, hypomyelinating, 15, MIM#617951)
- ERCC1: green, (unknown)
- ERCC2 (ERCC excision repair 2, TFIIH core complex helicase subunit): green, (unknown)
- ERCC3 (ERCC excision repair 3, TFIIH core complex helicase subunit): green, (unknown)
- ERCC4 (ERCC excision repair 4, endonuclease catalytic subunit): green, (unknown)
- ERCC5: green, (unknown)
- ERCC6: green, (unknown)
- ERCC8: green, (unknown)
- ETHE1: green, (biallelic; Ethylmalonic encephalopathy , MIM#602473) PMID:14732903 PMID:28933811
- EXOSC3: green, (unknown)
- FA2H: green, (unknown)
- FASTKD2: green, (unknown)
- FBP2: amber, (monoallelic; Leukodystrophy, childhood-onset, remitting, MIM# 619864) PMID:33977262
- FBXO7: green, (unknown)
- FDXR: green, (biallelic; Auditory neuropathy and optic atrophy, MIM# 617717) PMID:30250212 PMID:28965846
- FGF14 (fibroblast growth factor 14): green, (unknown)
- FOLR1: green, (biallelic; Neurodegeneration due to cerebral folate transport deficiency, MIM# 613068) PMID:19732866 PMID:30420205
- FOXG1: green, (unknown)
- FOXRED1: green, (unknown)
- FTH1: green, (monoallelic; Neurodegeneration with brain iron accumulation 9, MIM# 620669) PMID:37660254
- FTL: green, (unknown)
- FUCA1: green, (biallelic; Fucosidosis, MIM# 230000; MONDO:0009254) PMID:10094192
- FUS: red, (monoallelic; Amyotrophic lateral sclerosis 6, with or without frontotemporal dementia, MIM# 608030)
- FXN: green, (unknown)
- GALC: green, (unknown)
- GAMT: green, (unknown)
- GAS6: red, (biallelic; Neurodevelopmental disorder, MONDO:0700092, GAS6-related) PMID:41612647
- GATM: green, (biallelic; Cerebral creatine deficiency syndrome 3, MIM# 612718) PMID:12468279 PMID:20682460
- GBA1: green, (unknown)
- GBA2: green, (biallelic; Spastic paraplegia 46, autosomal recessive, MIM# 614409; MONDO:0013737) PMID:23332916 PMID:23332917
- GBE1: green, (unknown)
- GCDH: green, (unknown)
- GCH1: green, (unknown)
- GCLC: green, (biallelic; Haemolytic anaemia due to gamma-glutamylcysteine synthetase deficiency, MIM# 230450) PMID:28571779 PMID:10515893
- GFAP: green, (unknown)
- GLA: green, (unknown)
- GLB1 (galactosidase beta 1): green, (unknown)
- GNAL: red, (monoallelic; Dystonia 25, MIM# 615073; MONDO:0014033) PMID:23222958 PMID:33175450
- GNS (glucosamine (N-acetyl)-6-sulfatase): green, (unknown)
- GOSR2: green, (unknown)
- GRID2: green, (unknown)
- GRM1: green, (unknown)
- H3-3A: green, (monoallelic; Bryant-Li-Bhoj neurodevelopmental syndrome 1 MIM#619720) PMID:33268356
- H3-3B: green, (monoallelic; Bryant-Li-Bhoj neurodevelopmental syndrome 2 MIM#619721) PMID:33268356
- HEXA: green, (unknown)
- HEXB: green, (unknown)
- HGSNAT: green, (biallelic; Mucopolysaccharidosis type IIIC (Sanfilippo C), MIM# 252930; MONDO:0009657) PMID:19479962 PMID:31228227
- HIBCH: green, (biallelic; 3-hydroxyisobutryl-CoA hydrolase deficiency, MIM#	250620) PMID:26026795 PMID:25251209
- HLCS: green, (unknown)
- HMBS: green, (biallelic; Encephalopathy, porphyria-related MIM#620704; Leukoencephalopathy, porphyria-related, MIM#620711)
- HPDL: green, (biallelic; Neurodevelopmental disorder with progressive spasticity and brain white matter abnormalities (NEDSWMA), MIM#619026; Progressive neurological disorder) PMID:32707086
- HPRT1: green, (unknown)
- HSD17B10 (hydroxysteroid 17-beta dehydrogenase 10): green, (x-linked; HSD10 mitochondrial disease, MIM# 300438)
- HSD17B4: green, (unknown)
- HTRA1: green, (unknown)
- IFIH1: green, (monoallelic; Aicardi-Goutieres syndrome 7, MIM#615846) PMID:24686847
- INPP5E: red, (biallelic; Joubert syndrome 1, MIM# 213300; MONDO:0008944) PMID:19668216 PMID:32139166
- IREB2: green, (biallelic; Neurodegeneration, early-onset, with choreoathetoid movements and microcytic anemia, MIM#618451) PMID:30915432 PMID:31243445
- IRF2BPL: green, (monoallelic; Neurodevelopmental disorder with regression, abnormal movements, loss of speech, and seizures	618088) PMID:30166628
- ISCA1: green, (biallelic; Multiple mitochondrial dysfunctions syndrome 5, MIM#	617613) PMID:28356563 PMID:32092383
- ISCA2: green, (biallelic; Multiple mitochondrial dysfunctions syndrome 4, MIM# 616370) PMID:25539947 PMID:29297947
- ITM2B: green, (unknown)
- ITPR1: green, (unknown)
- IVD: green, (unknown)
- KCNA1: green, (unknown)
- KCNC3: green, (unknown)
- KCND3: green, (unknown)
- KCNJ10: green, (unknown)
- KCTD7: green, (biallelic; Epilepsy, progressive myoclonic 3, with or without intracellular inclusions (MIM#611726))
- KIF1A (kinesin family member 1A): green, (unknown)
- KIF7: green, (unknown)
- KLC4: red, (biallelic; Neurodegeneration, early-childhood-onset, with retinitis pigmentosa, sensorineural hearing loss, and demyelinating peripheral neuropathy, MIM# 621129) PMID:26423925
- L2HGDH: green, (unknown)
- LAMA1: green, (unknown)
- LETM1: green, (biallelic; Childhood-onset neurodegeneration with multisystem involvement due to mitochondrial dysfunction (CONDMIM), MIM#620089) PMID:36055214
- LIAS: green, (unknown)
- LMNB1: green, (unknown)
- LNPK: green, (biallelic; Neurodevelopmental disorder with epilepsy and hypoplasia of the corpus callosum MIM#618090)
- LRPPRC: green, (unknown)
- LRRK2: green, (unknown)
- LSM11: red, (biallelic; Aicardi-Goutieres syndrome 8, MIM# 619486)
- MAN2B1: green, (biallelic; Mannosidosis, alpha-, types I and II, MIM# 248500; MONDO:0009561)
- MAPT: green, (unknown)
- MARS2: green, (unknown)
- MCEE (methylmalonyl-CoA epimerase): green, (unknown)
- MECP2: green, (unknown)
- MFSD8 (major facilitator superfamily domain containing 8): green, (biallelic; Ceroid lipofuscinosis, neuronal, 7, MIM# 610951; MONDO:0012588) PMID:17564970 PMID:19201763
- MMAA: green, (unknown)
- MMAB (metabolism of cobalamin associated B): green, (unknown)
- MMACHC: green, (unknown)
- MMADHC: green, (unknown)
- MMS19: red, (biallelic; Neurodegenerative disease, MONDO:0005559, MMS19-related) PMID:38411040
- MMUT (methylmalonyl-CoA mutase): green, (unknown)
- MRE11 (MRE11 double strand break repair nuclease): green, (unknown)
- MT-ND4: green, (mitochondrial; Mitochondrial disease (MONDO:0044970), MT-ND4-related) PMID:12707444 PMID:16120329
- MT-TV: green, (mitochondrial; Mitochondrial disease (MONDO:0044970), MT-TV-related) PMID:9450773 PMID:12056939
- MT-TW: green, (mitochondrial; Mitochondrial disease (MONDO:0044970), MT-TW-related) PMID:7695240 PMID:9266739
- MTHFR: green, (unknown)
- MTPAP: amber, (biallelic; Perinatal lethal encephalopathy; Spastic ataxia 4, autosomal recessive, MIM#613672) PMID:31779033
- MTRFR: green, (unknown)
- MTTP: green, (unknown)
- NAA60: green, (biallelic; Basal ganglia calcification, idiopathic, 9, autosomal recessive, MIM# 620786)
- NAE1: green, (biallelic; Neurodevelopmental disorder with dysmorphic facies and ischiopubic hypoplasia, MIM# 620210) PMID:36608681
- NAGLU: green, (unknown)
- NAXD: green, (biallelic; Encephalopathy, progressive, early-onset, with brain edema and/or leukoencephalopathy, 2 MIM#618321) PMID:30576410
- NAXE: green, (biallelic; Encephalopathy, progressive, early-onset, with brain oedema and/or leukoencephalopathy, MIM# 617186) PMID:27122014 PMID:27616477
- NDUFA1: green, (unknown)
- NDUFA10: green, (biallelic; Mitochondrial complex I deficiency, nuclear type 22 - MIM#618243) PMID:21150889 PMID:26741492
- NDUFA11: red, (biallelic; Mitochondrial complex I deficiency, nuclear type 14, MIM#618236) PMID:18306244 PMID:31074871
- NDUFA12: green, (biallelic; Mitochondrial complex I deficiency, nuclear type 23 618244) PMID:21617257 PMID:33715266
- NDUFA2: green, (biallelic; Mitochondrial complex I deficiency, nuclear type 13 - MIM#618235) PMID:28857146 PMID:32154054
- NDUFA9: amber, (biallelic; Mitochondrial complex I deficiency, nuclear type 26 - MIM#618247) PMID:26425749 PMID:28671271
- NDUFAF1: amber, (biallelic; Mitochondrial complex I deficiency, nuclear type 11 - MIM#618234) PMID:17557076 PMID:21931170
- NDUFAF2: green, (biallelic; Mitochondrial complex I deficiency, nuclear type 10 - MIM#618233) PMID:33528536 PMID:34364746
- NDUFAF3: green, (biallelic; Mitochondrial complex I deficiency, nuclear type 18 - MIM#618240) PMID:27986404 PMID:29344937
- NDUFAF4: amber, (biallelic; Mitochondrial complex I deficiency, nuclear type 15 - MIM#618237) PMID:32949790 PMID:28853723
- NDUFAF5 (NADH:ubiquinone oxidoreductase complex assembly factor 5): green, (unknown)
- NDUFAF6: green, (unknown)
- NDUFB3: red, (biallelic; Mitochondrial complex I deficiency, nuclear type 25, MIM#618246; MONDO:0032629) PMID:22277967 PMID:22499348
- NDUFS1: green, (biallelic; Mitochondrial complex I deficiency, nuclear type 5 - MIM#618226) PMID:33751534 PMID:24952175
- NDUFS2: green, (biallelic; Mitochondrial complex I deficiency, nuclear type 6 - MIM#618228) PMID:28031252 PMID:31411514
- NDUFS3: green, (biallelic; Mitochondrial complex I deficiency, nuclear type 8 - MIM#618230) PMID:22499348 PMID:30140060
- NDUFS4: green, (unknown)
- NDUFS6: amber, (biallelic; Mitochondrial complex I deficiency, nuclear type 9 - MIM#618232) PMID:15372108 PMID:19259137
- NDUFS7: green, (unknown)
- NDUFS8: green, (unknown)
- NDUFV1: green, (unknown)
- NDUFV2: green, (biallelic; Mitochondrial complex I deficiency, nuclear type 7 - MIM#618229) PMID:33811136 PMID:34405929
- NEU1 (neuraminidase 1): green, (unknown)
- NHLRC1: green, (biallelic; Epilepsy, progressive myoclonic 2B (Lafora) 254780) PMID:21505799 PMID:12958597
- NHLRC2: green, (biallelic; Fibrosis, neurodegeneration, and cerebral angiomatosis (FINCA) syndrome MIM#618278) PMID:29423877 PMID:32435055
- NOL3: red, (monoallelic; Myoclonus, familial, 1 - MIM#614937) PMID:22926851
- NOTCH3: green, (unknown)
- NPC1: green, (unknown)
- NPC2: green, (unknown)
- NPHP1: green, (unknown)
- NRROS: green, (biallelic; neurodegeneration; intracranial calcification) PMID:32100099
- NUBPL: green, (biallelic; Mitochondrial complex I deficiency, nuclear type 21 - MIM#618242) PMID:20818383 PMID:32518176
- NUP214: green, (biallelic; Encephalopathy, acute, infection-induced, susceptibility to, 9, MIM# 618426; epileptic encephalopathy) PMID:31178128 PMID:30758658
- NUP62: amber, (biallelic; Striatonigral degeneration, infantile, MIM#271930) PMID:16786527
- OFD1: green, (unknown)
- OPA1: green, (unknown)
- OPHN1 (oligophrenin 1): green, (unknown)
- OTC: green, (unknown)
- PANK2: green, (unknown)
- PARK7: green, (unknown)
- PAX6: red, (unknown)
- PC: green, (unknown)
- PCCA: green, (unknown)
- PCCB: green, (unknown)
- PDE6D: red, (biallelic; Joubert syndrome 22, OMIM #615665) PMID:24166846 PMID:30423442
- PDGFB: green, (unknown)
- PDGFRB: red, (unknown)
- PDHA1: green, (unknown)
- PDHB (pyruvate dehydrogenase E1 subunit beta): green, (unknown)
- PDHX (pyruvate dehydrogenase complex component X): green, (unknown)
- PDP1: green, (unknown)
- PDSS1: red, (biallelic; Coenzyme Q10 deficiency, primary, 2 MIM#614651) PMID:17332895 PMID:22494076
- PDSS2: green, (unknown)
- PDYN: green, (unknown)
- PET100: red, (biallelic; Mitochondrial complex IV deficiency, nuclear type 12, MIM# 619055) PMID:24462369 PMID:25293719
- PEX7: green, (unknown)
- PHYH (phytanoyl-CoA 2-hydroxylase): green, (unknown)
- PIK3R5: red, (biallelic; Ataxia-oculomotor apraxia 3, OMIM #615217) PMID:22065524
- PLA2G6: green, (unknown)
- PLP1: green, (unknown)
- PMM2: green, (unknown)
- PMPCB: green, (unknown)
- PNKD: red, (monoallelic; Paroxysmal nonkinesigenic dyskinesia 1, MIM# 118800; MONDO:0007326) PMID:15262732 PMID:15496428
- PNPLA6 (patatin like domain 6, lysophospholipase): green, (unknown)
- POLG: green, (unknown)
- POLG2: green, (unknown)
- POLR3A: green, (unknown)
- POLR3B: green, (unknown)
- POLR3K: green, (biallelic; Hypomyelinating leukodystrophy-21, MIM#619310) PMID:30584594 PMID:33659930
- PPT1: green, (unknown)
- PRICKLE1: red, (both monoallelic and biallelic; Epilepsy, progressive myoclonic 1B, MIM# 612437) PMID:34597683 PMID:30564977
- PRKCG: red, (monoallelic; Spinocerebellar ataxia 14, MIM# 605361) PMID:12644968 PMID:14676051
- PRKN: green, (unknown)
- PRKRA: red, (biallelic; Dystonia 16, MIM# 612067; MONDO:0012789)
- PRPS1: green, (unknown)
- PRRT2: green, (unknown)
- PSAP: green, (unknown)
- PSMF1: green, (biallelic; Neurodegeneration, childhood-onset, with movement disorders, cognitive decline, and brain abnormalities, MIM# 621694) PMID:41986367
- PTPN1: green, (monoallelic; Type 1 interferonopathy of childhood, MONDO:0957408, PTPN1-related) PMID:39986310
- PTPN23: green, (unknown)
- PTS (6-pyruvoyltetrahydropterin synthase): green, (unknown)
- RARS2: green, (unknown)
- RNASEH2A: green, (unknown)
- RNASEH2B: green, (unknown)
- RNASEH2C (ribonuclease H2 subunit C): green, (unknown)
- RNF13: green, (monoallelic; Epileptic encephalopathy, early infantile, 73, MIM#	618379) PMID:30595371
- RNF216: green, (unknown)
- RNH1: green, (biallelic; Neurodevelopmental disorder, MONDO:0700092, RNH1-related; {Encephalopathy, acute, infection-induced, susceptibiliyt to, 12}, MIM# 620461) PMID:37191094
- RNU7-1: green, (biallelic; Aicardi-Goutieres syndrome 9, MIM# 619487) PMID:33230297
- RPGRIP1L: green, (unknown)
- RPIA: amber, (biallelic; RPIA (ribose 5-phosphate isomerase A)) PMID:14988808 PMID:10589548
- RRM2B: green, (unknown)
- SACS: green, (unknown)
- SAMHD1: green, (unknown)
- SATB1: green, (monoallelic; Kohlschutter-Tonz syndrome-like, MIM# 619229; Neurodevelopmental disorder) PMID:33057194
- SCARB2: green, (unknown)
- SCN3A: green, (unknown)
- SCO1: red, (biallelic; Mitochondrial complex IV deficiency, nuclear type 4, MIM# 619048) PMID:11013136 PMID:19295170
- SCO2: green, (unknown)
- SEPSECS: green, (unknown)
- SERPINI1: green, (monoallelic; Encephalopathy, familial, with neuroserpin inclusion bodies MIM#604218) PMID:28631894 PMID:25401298
- SETX: green, (unknown)
- SGCE: red, (monoallelic; Dystonia-11, myoclonic, MIM# 159900; MONDO:0008044)
- SGSH (N-sulfoglucosamine sulfohydrolase): green, (unknown)
- SHANK3: green, (monoallelic; Phelan-McDermid syndrome, MIM# 606232; MONDO:0011652)
- SHQ1: amber, (biallelic; Neurodevelopmental disorder with dystonia and seizures, MIM# 619922) PMID:34542157 PMID:29178645
- SIDT2: amber, (biallelic; Lysosomal storage disease, MONDO:0002561, SIDT2-related)
- SIL1: green, (unknown)
- SLC17A5: green, (unknown)
- SLC19A3: green, (unknown)
- SLC1A3: red, (monoallelic; Episodic ataxia, type 6, MIM# 612656) PMID:19139306 PMID:16116111
- SLC20A2 (solute carrier family 20 member 2): red, (monoallelic; Basal ganglia calcification, idiopathic, 1, MIM# 213600) PMID:22327515 PMID:23334463
- SLC25A15: green, (unknown)
- SLC25A4: green, (unknown)
- SLC25A42: green, (biallelic; Metabolic crises, recurrent, with variable encephalomyopathic features and neurologic regression , MIM#618416) PMID:26541337 PMID:29327420
- SLC27A3: red, (biallelic; Inherited neurodegenerative disorder, MONDO:0024237, SLC27A3-related)
- SLC2A1: green, (unknown)
- SLC30A10: green, (biallelic; Hypermanganesemia with dystonia 1, MIM# 613280) PMID:22341972 PMID:22341971
- SLC31A1: green, (biallelic; Neurodegeneration and seizures due to copper transport defect, MIM# 620306) PMID:35913762 PMID:36562171
- SLC33A1: green, (biallelic; Congenital cataracts, hearing loss, and neurodegeneration, MIM# 614482) PMID:31194315
- SLC39A14: green, (biallelic; Hypermanganesemia with dystonia 2, MIM# 617013) PMID:27231142 PMID:29685658
- SLC44A1: green, (biallelic; Childhood-onset neurodegeneration; progressive ataxia) PMID:31855247
- SLC5A6: green, (biallelic; Developmental delay; epilepsy) PMID:31754459 PMID:27904971
- SLC6A19: green, (unknown)
- SLC6A3: green, (unknown)
- SLC6A8: green, (unknown)
- SLC7A2: amber, (biallelic; Leukodystrophy, MONDO:0019046, SLC7A2-related) PMID:41015522
- SLC9A6: green, (unknown)
- SOD1: green, (biallelic; Spastic tetraplegia and axial hypotonia, progressive, MIM#618598) PMID:31332433
- SPG11: green, (biallelic; Spastic paraplegia 11, autosomal recessive, MIM#604360; Charcot-Marie-Tooth disease, axonal, type 2X, MIM#616668) PMID:21381113 PMID:22554690
- SPR: green, (unknown)
- SPTBN2 (spectrin beta, non-erythrocytic 2): green, (unknown)
- SQSTM1: green, (biallelic; Neurodegeneration with ataxia, dystonia, and gaze palsy, childhood-onset, MIM# 617145) PMID:27545679
- ST3GAL5 (ST3 beta-galactoside alpha-2,3-sialyltransferase 5): green, (biallelic; Salt and pepper developmental regression syndrome 609056; GM3 synthase deficiency, MONDO:0018274) PMID:23436467 PMID:22990144
- STUB1: green, (unknown)
- STX1A: amber, (both monoallelic and biallelic; neurodevelopmental disorder MONDO#0700092, STX1A-related)
- SUCLA2: green, (unknown)
- SUMF1: green, (unknown)
- SUPV3L1: green, (biallelic; Mitochondrial disease, MONDO:0044970, SUPV3L1-related) PMID:39596606 PMID:35023579
- SURF1: green, (unknown)
- SYNE1: green, (unknown)
- SYNJ1: green, (unknown)
- SYT1: red, (monoallelic; Baker-Gordon syndrome, MIM# 618218; MONDO:0033864) PMID:30107533
- SYT14: red, (biallelic; Spinocerebellar ataxia, autosomal recessive 11, MIM# 614229) PMID:21835308
- TACO1: amber, (biallelic; Mitochondrial complex IV deficiency, nuclear type 8, MIM# 619052) PMID:19503089 PMID:20727754
- TBCD: green, (biallelic; Encephalopathy, progressive, early-onset, with brain atrophy and thin corpus callosum, MIM#617193) PMID:27666370 PMID:27666374
- TBCE: green, (biallelic; Encephalopathy, progressive, with amyotrophy and optic atrophy 617207)
- TCEAL1: amber, (x-linked; Neurodevelopmental disorder with gait disturbance, dysmorphic facies and behavioral abnormalities, X-linked, MIM# 301094)
- TCF4: green, (unknown)
- TCTN1: red, (biallelic; Joubert syndrome 13, MIM# 614173; MONDO:0013608)
- TCTN2: red, (biallelic; Joubert syndrome 24, MIM# 616654; MONDO:0014724) PMID:21462283 PMID:21565611
- TCTN3: green, (unknown)
- TDP1: red, (biallelic; Spinocerebellar ataxia, autosomal recessive, with axonal neuropathy 1 , MIM# 607250) PMID:31182267 PMID:12244316
- TGM6: red, (monoallelic; Spinocerebellar ataxia 35, MIM# 613908) PMID:30670339 PMID:32426513
- TH: green, (unknown)
- THAP1: red, (monoallelic; Dystonia 6, torsion, 602629; MONDO:0011264) PMID:21793105 PMID:22377579
- TIMM8A: green, (unknown)
- TMEM138: red, (biallelic; Joubert syndrome 16, MIM# 614465; MONDO:0013764)
- TMEM216: red, (biallelic; Joubert syndrome 2, MIM# 608091; MONDO:0011963)
- TMEM231: red, (biallelic; Joubert syndrome 20, MIM# 614970; MONDO:0013994)
- TMEM237: red, (biallelic; Joubert syndrome 14, MIM# 614424) PMID:22152675
- TMEM240: green, (unknown)
- TMEM67 (transmembrane protein 67): red, (biallelic; Joubert syndrome 6, MIM# 610688; Meckel syndrome 3, MIM# 607361)
- TNK2: amber, (both monoallelic and biallelic; late onset infantile epilepsy; Mayer-Rokitansky-K ster-Hauser syndrome) PMID:27977884 PMID:23686771
- TOR1A: green, (unknown)
- TPK1: green, (unknown)
- TPP1: green, (biallelic; Ceroid lipofuscinosis, neuronal, 2, MIM# 204500; MONDO:0008769) PMID:9295267 PMID:18684116
- TRAK1: green, (unknown)
- TRAPPC11: green, (unknown)
- TRAPPC12: green, (biallelic; Encephalopathy, progressive, early-onset, with brain atrophy and spasticity, MIM# 617669) PMID:32369837 PMID:28777934
- TRAPPC6B: green, (biallelic; Neurodevelopmental disorder with microcephaly, epilepsy, and brain atrophy, MIM# 617862) PMID:28626029 PMID:28397838
- TREM2: red, (biallelic; Polycystic lipomembranous osteodysplasia with sclerosing leukoencephalopathy 2, MIM# 618193) PMID:12080485 PMID:15883308
- TREX1: green, (unknown)
- TSEN2: green, (unknown)
- TSEN34: red, (biallelic; Pontocerebellar hypoplasia type 2C, MIM# 612390) PMID:18711368
- TSEN54: green, (unknown)
- TTBK2: green, (unknown)
- TTC21B (tetratricopeptide repeat domain 21B): red, (biallelic; Nephronophthisis 12, MIM# 613820; Short-rib thoracic dysplasia 4 with or without polydactyly, MIM# 613819)
- TTPA: green, (unknown)
- TTR: green, (unknown)
- TUBB4A: green, (unknown)
- TWNK: green, (unknown)
- TYROBP: green, (unknown)
- UBE3A: green, (unknown)
- UBQLN2: green, (unknown)
- UBR4: red, (monoallelic; Episodic ataxia; progressive neurological deterioration) PMID:29062094 PMID:23982692
- UBTF: green, (monoallelic; Neurodegeneration, childhood-onset, with brain atrophy, MIM# 617672; MONDO:0044701) PMID:28777933 PMID:29300972
- UCHL1 (ubiquitin C-terminal hydrolase L1): green, (both monoallelic and biallelic; Spastic paraplegia 79, autosomal recessive, MIM# 615491; MONDO:0014209) PMID:23359680 PMID:3340629
- UQCRB: green, (unknown)
- VAC14: green, (biallelic; Striatonigral degeneration, childhood-onset, MIM#617054) PMID:27292112 PMID:31392254
- VAMP1: red, (monoallelic; Spastic ataxia 1, autosomal dominant, MIM# 108600) PMID:22958904
- VLDLR: green, (unknown)
- VPS41: green, (biallelic; Spinocerebellar ataxia-29 (SCAR29), MIM#619389; Progressive neurodevelopmental disorder with ataxia, hypotonia, dystonia, intellectual disability and speech del) PMID:32808683 PMID:33764426
- VPS53: green, (unknown)
- VRK1: green, (unknown)
- WDR45: green, (x-linked)
- WDR81: green, (unknown)
- WFS1: green, (unknown)
- WWOX: green, (unknown)
- XPA: green, (unknown)
- XPC: green, (unknown)
- ZBTB11: green, (biallelic; Intellectual developmental disorder, autosomal recessive 69, OMIM #618383) PMID:29893856 PMID:35104841
- ZDHHC16: amber, (biallelic; neurodevelopmental disorder MONDO:0700092, ZDHHC16-related) PMID:39313616
- ZIC1: red, (unknown)
- ZIC4: red, (unknown) PMID:21204220 PMID:15338008
- ZNF423: red, (both monoallelic and biallelic; Joubert syndrome 19, OMIM# 614844) PMID:22863007
- ZNF592: red, (biallelic; SPINOCEREBELLAR ATAXIA, AUTOSOMAL RECESSIVE 5) PMID:20531441 PMID:26123727

Parent terms: is a Neurology and neurodevelopmental disorders
